GO term: plasma membrane (part 4 of 5)
Species: Arabidopsis thaliana
Database: Gene Ontology annotations
Description: The membrane surrounding a cell that separates the cell from its external environment. It consists of a phospholipid bilayer and associated proteins.
Identifier: GO:0005886
Synonyms: cell membrane; cellular membrane; cytoplasmic membrane; plasmalemma
Parent terms: is a membrane; part of cell periphery
Child terms with annotated genes: plasmodesmatal desmotubule (5); plasmodesmatal plasma membrane (1); external side of plasma membrane (4); cytoplasmic side of plasma membrane (28); lateral plasma membrane (6); extrinsic component of plasma membrane (12); plasma membrane region (43); plasma membrane protein complex (28)
Aspect: cellular component
Evidence codes: EXP inferred from experiment; HDA high-throughput direct assay; IBA biological aspect of ancestor; IDA direct assay; IEA electronic annotation; IGI genetic interaction; IMP mutant phenotype; IPI physical interaction; ISM sequence model; ISS sequence or structural similarity; NAS non-traceable author statement; TAS traceable author statement

Genes annotated directly, continued:
- NHX1: is active in, IBA | located in, HDA PMID:14506206
- NHX3: is active in, IBA | located in, IDA PMID:20573049
- NHX8: is active in, IBA | located in, IDA PMID:17270011; ISS; IEA; ISM
- NiaP: is active in, IBA | located in, IDA PMID:21953179
- NIK1: is active in, IBA | located in, EXP PMID:15489295; IEA
- NIK2: is active in, IBA | located in, EXP PMID:15489295; IEA; ISM
- NIK3: is active in, IBA | located in, EXP PMID:15489295; IDA PMID:29581511; IEA
- NIP1;2: is active in, IBA | located in, HDA PMID:15060130; ISM
- NIP2;1: is active in, IBA | located in, IDA PMID:17584741; ISM
- NIP5;1: is active in, IBA | located in, IDA PMID:16679457; IDA PMID:21908722; IEA
- NIP6;1: is active in, IBA | located in, IDA PMID:18952773; ISM
- NLA: located in, IDA PMID:24122828; EXP PMID:24474629; EXP PMID:28032637; IEA
- NLM1: is active in, IBA | located in, IDA PMID:19029297; ISM
- NOL: located in, HDA PMID:28887381
- NPC4: located in, IDA; IDA PMID:15618226; IEA; ISM
- NPG1: is active in, IDA PMID:34010411
- NPGR1: is active in, IDA PMID:34010411 | located in, HDA PMID:14506206
- NPGR2: is active in, IDA PMID:34010411 | located in, HDA PMID:17644812; IDA PMID:34010411
- NPH3: located in, EXP PMID:10542152; IEA; ISM
- NPSN12: located in, HDA PMID:17644812
- NPSN13 (Putative plant snare 13): located in, HDA PMID:15060130; HDA PMID:17644812; HDA PMID:22923678
- NPU: located in, IDA PMID:22100644
- NPY2: is active in, IBA | located in, IDA PMID:21490067; IEA
- NPY3: is active in, IBA | located in, IDA PMID:21490067; IEA
- NPY4: is active in, IBA | located in, IDA PMID:21490067; IEA
- NPY5 (Phototropic-responsive NPH3 family protein): is active in, IBA | located in, IDA PMID:21490067; IDA PMID:33705718; IEA
- NQR: located in, HDA PMID:15060130; IEA
- NRAMP1: is active in, IBA | located in, IDA PMID:20228245; IEA
- NRAMP6: is active in, IBA | located in, IDA PMID:35365951
- NRS/ER: located in, HDA PMID:17644812
- NRT1.1 (nitrate transporter 1.1): located in, IDA PMID:31431511
- NRT1.5: located in, IDA PMID:18780802; IEA
- NRT1.6: is active in, IBA | located in, IDA PMID:19050168; IEA
- NRT1.7: is active in, IBA | located in, HDA PMID:14506206; IDA PMID:19734434; EXP PMID:28032637; IEA
- NRT1.8: located in, IDA PMID:20501909; HDA PMID:22923678; IEA
- NRT1.9: is active in, IBA | located in, IDA PMID:21571952; IEA
- NRT1:2: located in, IDA PMID:22645333; IEA
- NRT2.4: is active in, IBA | located in, IDA PMID:22227893; ISM
- NRT2.5: is active in, IBA | located in, EXP PMID:25065551; IEA
- NRT2:1: is active in, IBA | located in, IDA PMID:22227893; IEA
- NSF: located in, IDA PMID:22215637
- NTF2B: located in, HDA PMID:17644812
- NTL8: located in, IDA PMID:17410378; IDA PMID:18363782; IDA PMID:19704545; IEA
- NTL9: located in, IDA PMID:18443413; IEA
- NTMC2T4: located in, HDA PMID:17644812; ISM
- NTRB: located in, HDA PMID:28887381
- NUDT7: located in, IDA PMID:22068106; IEA
- NUP155: located in, HDA PMID:16618929; HDA PMID:22923678
- OASA1: located in, HDA PMID:17644812
- OCT1: is active in, IBA | located in, IDA PMID:17521409; IEA; ISM
- OHP: located in, HDA PMID:28887381
- OPS: is active in, IBA | located in, EXP PMID:22395740; EXP PMID:28652362; IPI with BIN2 PMID:37638229; IEA
- OPT3: is active in, IBA | located in, IDA PMID:24867923
- OST1: located in, HDA PMID:28887381
- OZF1: located in, IDA PMID:21188458
- OZF2: located in, IDA PMID:22121246
- OZS1: located in, IDA PMID:18305482; IEA
- PAA1: located in, HDA PMID:28887381
- PAB2: located in, HDA PMID:28887381
- PAPP2C: located in, HDA PMID:14506206; HDA PMID:16618929; HDA PMID:17644812; HDA PMID:22923678
- PATL1: located in, HDA PMID:17644812; HDA PMID:22923678
- PATL2: located in, HDA PMID:17644812; HDA PMID:22923678
- PBA1: located in, HDA PMID:28887381
- PBF1: located in, HDA PMID:17644812
- PBL1: is active in, IBA | located in, IDA PMID:25522736; IEA
- PBS1 (Protein kinase superfamily protein): is active in, IBA | located in, IDA PMID:22046960; IDA PMID:24225654; IEA
- PCAP1: is active in, IBA | located in, HDA PMID:15060130; IDA PMID:17264065; HDA PMID:17644812; IDA PMID:22209764; 3 more
- PCC1 (pathogen and circadian controlled 1): is active in, IBA | located in, HDA PMID:14506206; HDA PMID:15060130; IEA
- PCR2: located in, HDA PMID:16618929; IDA PMID:20647347; HDA PMID:22923678; IEA
- PDCB1: located in, HDA PMID:14517339; IEA
- PDCB5: located in, HDA PMID:14517339; IEA; ISM
- PDE135: is active in, IBA | located in, HDA PMID:22923678; IDA PMID:25135661
- PDE327: located in, HDA PMID:28887381
- PDE334: located in, HDA PMID:28887381
- PDIL1-2: located in, HDA PMID:17644812
- PEN3: located in, HDA PMID:14506206; EXP PMID:16415066; IDA PMID:16473969; HDA PMID:16618929; 12 more
- PEPR1: is active in, IBA | located in, HDA PMID:17644812; IEA; ISM
- PERK1: is active in, IBA | located in, HDA PMID:16618929; HDA PMID:17644812; HDA PMID:22923678; IEA; 1 more
- PERK4: is active in, IBA | located in, IDA PMID:19566594; IEA
- PERK8: is active in, IBA | located in, HDA PMID:14506206; HDA PMID:17644812; IEA
- PETC: is active in, IBA | located in, HDA PMID:15060130
- PFK1: located in, IDA PMID:17485088; HDA PMID:28887381
- PFL: located in, HDA PMID:15060130
- PFN2: located in, HDA PMID:17644812; HDA PMID:28887381
- PGK: located in, HDA PMID:17644812
- PGM2: located in, HDA PMID:17644812
- PGM3 (Phosphoglucomutase/phosphomannomutase family protein): located in, HDA PMID:17644812
- PHB3: located in, HDA PMID:15060130; IEA
- PHB4: located in, HDA PMID:15060130
- PHF1: located in, HDA PMID:17644812
- PHIP1: located in, EXP PMID:18621982; IEA
- PHO1: is active in, IDA PMID:37638714 | located in, IDA PMID:22449068
- PHOT2: is active in, IBA | located in, HDA PMID:17644812; IEA
- PHT1;1: is active in, IBA | located in, HDA PMID:15060130; EXP PMID:24122828; IEA
- PHT1;3: is active in, IBA | located in, HDA PMID:15060130
- PHT1;4: is active in, IBA | located in, HDA PMID:14506206; HDA PMID:15060130; HDA PMID:17644812; HDA PMID:22923678; 2 more
- PHT1;7: is active in, IBA | located in, HDA PMID:17644812
- PHT1;9: is active in, IBA | located in, IDA PMID:22578268; ISM
- PI-4KBETA1: located in, IDA PMID:16649109; EXP PMID:21134079; IEA
- PID: is active in, IBA | located in, IDA PMID:33705718; IEA
- PIN1: is active in, IBA | located in, IDA PMID:18337510; IDA PMID:18539115; IDA PMID:19825598; EXP PMID:20439545; 2 more
- PIN3: is active in, IBA | located in, IDA PMID:11845211; EXP PMID:20439545; IDA PMID:22519832; IEA
- PIN4: is active in, IBA | located in, EXP PMID:20439545; EXP PMID:31299202; ISS; IEA
- PIN5: is active in, IBA | located in, EXP PMID:24692422; ISS; IEA
- PIN6: is active in, IBA | located in, ISS
- PIN7: is active in, IBA | located in, IDA PMID:16601150; EXP PMID:20439545; IEA
- PIN8: is active in, IBA | located in, EXP PMID:20439545; ISS; IEA
- PIP1;4: is active in, IBA | located in, HDA PMID:15060130; HDA PMID:22923678; IEA; ISM
- PIP1;5: is active in, IBA | located in, HDA PMID:15060130; IEA; ISM
- PIP1A (plasma membrane intrinsic protein 1A): is active in, IBA | located in, HDA PMID:15060130; IDA PMID:7920711; IEA; ISM
- PIP1B: is active in, IBA | located in, HDA PMID:14517339; HDA PMID:15060130; HDA PMID:17644812; HDA PMID:22923678; 3 more
- PIP1C: is active in, IBA | located in, HDA PMID:15060130; HDA PMID:22923678; IDA PMID:7920711; TAS PMID:7920711; 2 more
- PIP2A: is active in, IBA | located in, HDA PMID:15060130; HDA PMID:22923678; IDA PMID:7920711; TAS PMID:7920711; 2 more
- PIP2B: is active in, IBA | located in, HDA PMID:16618929; HDA PMID:22923678; IDA PMID:7920711; IEA; 1 more
- PIP2E (plasma membrane intrinsic protein 2E): is active in, IBA | located in, HDA PMID:17644812; IEA; ISM
- PIP3: is active in, IBA | located in, HDA PMID:14506206; HDA PMID:14517339; HDA PMID:15060130; HDA PMID:16618929; 7 more
- PIP5K1: is active in, IBA | located in, IDA PMID:20427464; IEA
- PIP5K2: is active in, IBA | located in, IDA PMID:19903693; IEA
- PIP5K3: is active in, IBA | located in, IDA PMID:18178770; IDA PMID:27251533; IEA
- PIP5K4: is active in, IBA | located in, IDA PMID:17883374
- PIRL4: located in, HDA PMID:14506206; HDA PMID:17644812
- PIRL5: located in, HDA PMID:16618929; HDA PMID:17644812; HDA PMID:22923678
- PIT1: located in, HDA PMID:17644812
- PKS1: is active in, IBA | located in, IDA PMID:16777956; IEA
- PKS2: is active in, IBA | located in, IDA PMID:20071603; IEA
- PLAT1: is active in, IDA PMID:37863269 | located in, HDA PMID:17644812; HDA PMID:22923678; HDA PMID:28887381
- PLC2: is active in, IBA | located in, HDA PMID:14506206; HDA PMID:17644812; HDA PMID:22923678; IEA
- PLC9: is active in, IBA | located in, IDA PMID:22007900; IEA
- PLDALPHA1: is active in, IBA | located in, IDA PMID:10198096; EXP PMID:11706190; IEA
- PLDDELTA: colocalizes with, TAS PMID:14508007 | is active in, IBA | located in, EXP PMID:11706190; HDA PMID:16618929; HDA PMID:17644812; HDA PMID:22923678; 3 more
- PLDEPSILON: is active in, IBA | located in, IDA PMID:19143999; IEA
- PLDGAMMA1: is active in, IBA | located in, HDA PMID:16618929; HDA PMID:22923678; IDA PMID:32152212
- PLL1: located in, HDA PMID:14506206; IDA PMID:20348433; IEA
- PLP6: is active in, IBA | located in, IDA PMID:32859754
- PLP8: is active in, IDA PMID:34961086; IBA
- PMDH2 (peroxisomal NAD-malate dehydrogenase 2): located in, HDA PMID:28887381
- PME1: located in, HDA PMID:17644812
- PMI1 (plastid movement impaired1): located in, HDA PMID:14506206
- PMSR2: located in, HDA PMID:28887381; ISM
- PMSR3: located in, HDA PMID:28887381; ISM
- PMT1: located in, IDA PMID:19969532
- PMT2 (polyol/monosaccharide transporter 2): located in, IDA PMID:19969532
- PMT5: located in, IDA PMID:15598803; IEA
- PnsL4: located in, HDA PMID:28887381
- POL: located in, HDA PMID:14506206; IDA PMID:20348433; IEA
- PP2A-2: located in, HDA PMID:17644812
- PP2AA3: located in, HDA PMID:17644812
- PP2C52 (Protein phosphatase 2C family protein): located in, IDA PMID:23058975
- PP2C74: located in, EXP PMID:19021904; IDA PMID:22449965; IEA
- PPa6: located in, HDA PMID:28887381
- PPD5: located in, HDA PMID:28887381
- PPI1: located in, IDA PMID:12182706; HDA PMID:14506206; IDA PMID:19796364; IEA
- pPLAIIIbeta: is active in, IBA | located in, IDA PMID:21447788; IEA
- PRAF1: is active in, IDA PMID:31900388
- PRF1: located in, HDA PMID:17644812
- PRK2A: is active in, IBA | located in, IDA PMID:18000057; IEA
- PRK5: is active in, IBA | located in, EXP PMID:25398910; IEA
- PRK6: is active in, IBA | located in, IDA PMID:26961657; IEA; ISM
- PROT1: is active in, IBA | located in, IDA PMID:15618414; IEA
- PROT2: is active in, IBA | located in, IDA PMID:15618414; IEA
- ProT3: is active in, IBA | located in, IDA PMID:15618414; IEA
- PSAE-1: located in, HDA PMID:28887381
- PSB28: located in, HDA PMID:28887381
- PSKR1: located in, EXP PMID:26071421; IEA; ISM
- PSY1R (Leucine-rich receptor-like protein kinase family protein): located in, IDA PMID:25267325; IEA; ISM
- PTP1: located in, HDA PMID:14506206; HDA PMID:17644812
- PTR1: located in, HDA PMID:14506206; IDA PMID:15500465; HDA PMID:17644812; IEA
- PTR5 (peptide transporter 5): located in, IDA PMID:18753286; IEA
- PUB43: located in, HDA PMID:17644812
- PUB9: located in, IDA PMID:18552232; IEA
- PUP1: is active in, IBA | located in, EXP PMID:23551747; IEA
- PUP14: is active in, IBA | located in, EXP PMID:27701112; IEA
- PUP18: is active in, IBA | located in, HDA PMID:14506206
- PVA12: is active in, IBA | located in, HDA PMID:14506206; HDA PMID:17644812; ISM
- PXY: located in, IDA PMID:18812507; EXP PMID:27498761; IEA; ISM
- PYL1: located in, EXP PMID:25465408; IEA
- PYL4 (PYR1-like 4): located in, IDA PMID:25330042; EXP PMID:25465408; IEA
- PYL6 (PYR1-like 6): located in, EXP PMID:25465408; IEA
- PYR1: located in, IDA PMID:25330042; EXP PMID:25465408; IEA
- QC: located in, HDA PMID:22923678
- QKY: colocalizes with, IDA PMID:29259105; IBA | located in, IDA PMID:24173806; IEA
- RA-5: located in, HDA PMID:15060130
- RAB11c (RAB GTPase 11C): located in, HDA PMID:17644812
- RAB18: located in, HDA PMID:17644812; IEA
- RAB1A: located in, HDA PMID:15060130
- RAB1C: located in, HDA PMID:15060130; HDA PMID:17644812; IEA
- RAB6A: located in, HDA PMID:17644812
- RAB7B: located in, HDA PMID:17644812
- RAB8: located in, HDA PMID:15060130; IEA
- RAB8C: colocalizes with, IDA PMID:19233904 | located in, HDA PMID:22923678; HDA PMID:28887381; IEA
- RABA1b: located in, HDA PMID:15060130; HDA PMID:22923678; IEA
- RABA1c: located in, HDA PMID:17644812; IEA
- RABA1i: located in, HDA PMID:17644812; IEA
- RABA2b (RAB GTPase homolog A2B): located in, HDA PMID:17644812
- RABA4a (RAB GTPase homolog A4A): located in, HDA PMID:16618929; HDA PMID:22923678; IEA
- RABA4B: located in, HDA PMID:28887381
- RABA5a (RAB GTPase homolog A5A): located in, HDA PMID:15060130; IEA; ISM
- RABA5b: located in, HDA PMID:15060130; HDA PMID:17644812; IEA
- RABA6a: located in, HDA PMID:17644812; IEA
- RABB1C: located in, HDA PMID:17644812; IEA
- RABC2A: located in, HDA PMID:28887381; IEA
- RABE1c: located in, HDA PMID:15060130; HDA PMID:17644812; IEA
- RABG3d: located in, HDA PMID:15060130; IEA
- RABG3E: located in, HDA PMID:17644812; IEA
- RABH1c: located in, HDA PMID:28887381
- RABH1e: located in, HDA PMID:28887381
- RAC10: is active in, IBA | located in, IDA PMID:18088316; IDA PMID:22251383; IEA
- RAC2: is active in, IBA | located in, IDA PMID:21124849; IEA
- RAC3: is active in, IBA | located in, IDA PMID:10798620; IDA PMID:27251533; IEA
- RAN-1: located in, HDA PMID:17644812
- RAP2.12 (uncharacterized protein): located in, IDA PMID:22020282; IEA
- RBL14 (RHOMBOID-like protein 14): located in, IDA PMID:21443605
- RBOHA: is active in, IBA | located in, IDA PMID:9490748
- RBOHD: is active in, IBA | located in, HDA PMID:22923678
- RCAR3 (regulatory components of ABA receptor 3): located in, EXP PMID:25465408; IEA
- RCN1: located in, HDA PMID:17644812
- RD19: located in, HDA PMID:28887381
- RD2: located in, HDA PMID:22923678
- RD21A: located in, IPI with AT4G27880 PMID:32453812
- RD28: is active in, IBA | located in, HDA PMID:15060130; IEA; ISM
- RGLG1: located in, IDA PMID:17586653; IDA PMID:30730075; IEA
- RGLG2: located in, IDA PMID:17586653; IEA
- RGS1: located in, IDA PMID:14500984; IEA
- RHD3: located in, HDA PMID:17644812
- RHD4: located in, HDA PMID:17644812
- RIC2: is active in, IBA | located in, IDA PMID:11752391; IDA PMID:21124849; IEA
- RIC4: is active in, IBA | located in, IDA PMID:21124849; IEA
- RIC7: is active in, IBA | located in, EXP PMID:11752391; IDA PMID:18178769; IEA
- RIN2: is active in, IBA | located in, IDA PMID:16212605; IEA
- RIN3: is active in, IBA | located in, TAS PMID:16212605; IEA
- RIN4: is active in, IBA | located in, HDA PMID:14506206; TAS PMID:15845764; IDA PMID:31548257
- RING1: is active in, IBA | located in, IDA PMID:18643987; IEA
- RIP3: located in, EXP PMID:20619818; EXP PMID:22984069; IEA
- RIPK: is active in, IBA | located in, IDA PMID:21320696; IEA
- RK3 (receptor kinase 3): is active in, IBA | located in, HDA PMID:14506206; IEA
- RKF3: is active in, IBA | located in, HDA PMID:14506206; IEA
- RKL1: located in, HDA PMID:17644812; IEA
- RLK4: located in, HDA PMID:14506206; IEA
- RLK902: located in, HDA PMID:14506206; IDA PMID:15388970; HDA PMID:16618929; HDA PMID:17644812; 3 more
- RLP30: located in, IDA PMID:18434605; IEA; ISM
- RLP44: located in, HDA PMID:17644812; IEA; ISM
- RLP51 (receptor like protein 51): is active in, IBA | located in, HDA PMID:14506206; HDA PMID:17644812; IDA PMID:20841424; IDA PMID:40685082; 1 more
- RMV1: located in, IDA PMID:27541077; IEA; ISM
- ROC1: is active in, IBA | located in, HDA PMID:17644812; HDA PMID:28887381
- ROC3: is active in, IBA | located in, HDA PMID:17644812
- ROC5: is active in, IBA | located in, HDA PMID:17644812; HDA PMID:28887381
- ROP1: is active in, IBA | located in, TAS PMID:11402196; IEA
- ROP10 (RHO-related protein from plants 10): is active in, IBA | located in, IDA PMID:12417701; TAS PMID:12417701; IEA
- ROP2 (RHO-related protein from plants 2): is active in, IBA | located in, IDA PMID:18178769; IDA PMID:27251533; IDA PMID:30770391; IEA
- ROP9: is active in, IBA | located in, IDA PMID:16805728
- ROPGAP3: is active in, IBA | located in, IDA PMID:22984069; IEA
- ROPGEF1: is active in, IBA | located in, EXP PMID:16415208; IDA PMID:28698357; IEA
- ROPGEF12: is active in, IBA | located in, IDA PMID:18000057; IEA
- ROPGEF4: is active in, IBA | located in, IDA PMID:21124849; IDA PMID:22984069; IDA PMID:28646554; IEA
- ROPGEF7 (RHO guanyl-nucleotide exchange factor 7): is active in, IBA | located in, IDA PMID:21828289; IEA
- ROT4: located in, IDA PMID:15125775
- RPK1: located in, IDA PMID:15772289; IEA
- RPK2: is active in, IBA | located in, IDA PMID:17419837; IDA PMID:29581511; IEA; ISM
- RPM1: located in, IDA PMID:9861059; IEA
- RPN10: located in, HDA PMID:28887381
- RPN1B (26S proteasome regulatory subunit S2 1B): located in, HDA PMID:28887381
- RPN8A: located in, HDA PMID:28887381
- RPP1 (Disease resistance protein (TIR-NBS-LRR class) family): located in, IDA PMID:16889647; IDA PMID:22046960
- RPP8: located in, IDA PMID:20624951; IEA
- RPS18C: located in, HDA PMID:15060130
- RPS2: located in, IDA PMID:12581526; EXP PMID:22331412; IEA
- RPS5: located in, IDA PMID:22046960; EXP PMID:22331412; IDA PMID:22331412; IEA
- RPS6: located in, HDA PMID:28887381
- RPT2a: located in, HDA PMID:28887381
- RSR4: located in, IDA PMID:16236150; HDA PMID:28887381; IEA
- RST1 (ARM repeat superfamily protein): located in, EXP PMID:19625635; IEA
- RSZ22: located in, HDA PMID:28887381
- RTFL1: is active in, IDA PMID:38096479; IBA | located in, ISS; IEA
- RTFL15: is active in, IDA PMID:38096479; IBA | located in, ISS; IEA
- RTFL18: is active in, IDA PMID:38096479 | located in, IDA PMID:37898648; ISS; IEA
- RTFL19 (ROTUNDIFOLIA like 19): is active in, IDA PMID:38096479 | located in, ISS; IEA
- RTFL7: is active in, IDA PMID:38096479; IBA | located in, ISS; IEA
- RTM2 (HSP20-like chaperones superfamily protein): is active in, IBA | located in, IDA PMID:11743111; IEA
- RTV1: located in, IDA PMID:22664102
- RUB1: located in, HDA PMID:17644812
- RUXF (small nuclear ribonucleoprotein F): located in, HDA PMID:28887381
- SAG13: located in, IDA PMID:32065029
- SAG29: located in, IDA PMID:20963606; IEA
- SAMC1: located in, HDA PMID:28887381
- SAR1: is active in, IBA | located in, HDA PMID:14506206; HDA PMID:15060130; EXP PMID:15342965; TAS PMID:15876431; 1 more
- SAR1B: located in, HDA PMID:17644812
- SAR2 (secretion-associated RAS super family 2): located in, HDA PMID:15060130; HDA PMID:17644812
- SARK: is active in, IBA | located in, IDA PMID:29581511; IEA
- SAUL1: located in, HDA PMID:17644812; IDA PMID:21738636
- SAUR19: located in, EXP PMID:22348445; IEA
- SAUR63: located in, EXP PMID:22507274; IDA PMID:36121899; IEA
- SC3: located in, HDA PMID:14506206; HDA PMID:15060130; IEA; ISM
- SCAMP3: located in, HDA PMID:14506206; IEA; ISM
- SCAMP5: located in, HDA PMID:15060130; HDA PMID:22923678; IEA; ISM
- SCD1: located in, IDA PMID:24179130; IEA
- SCL33: located in, HDA PMID:14506206
- SD1-13: is active in, IBA | located in, IDA PMID:19071125; IEA
- SD1-29: is active in, IBA | located in, IDA PMID:25729922; IDA PMID:31922267; IEA
- SD2-5: located in, HDA PMID:17644812
- SDR1: located in, HDA PMID:17644812
- SEC10 (exocyst complex component sec10): located in, HDA PMID:17644812
- SEC10b: located in, IDA PMID:17644812
- SEC15B (exocyst complex component sec15B): located in, HDA PMID:17644812
- SEC22: located in, HDA PMID:17644812
- SEC3A: is active in, IBA | located in, HDA PMID:17644812; IEA
- SEC5A: located in, HDA PMID:17644812
- SEC6 (SEC6): located in, HDA PMID:17644812; EXP PMID:23283982; IEA
- SEC8: located in, HDA PMID:17644812
- SERK1: is active in, IBA | located in, IDA PMID:11397085; EXP PMID:16231101; EXP PMID:16284305; EXP PMID:16621602; 3 more
- SERK2: is active in, IBA | located in, IDA PMID:19616764; IEA
- SERK4: is active in, IBA | located in, IDA PMID:19616764; IEA
- SETH6: located in, IDA PMID:41296727
- SFC: is active in, IBA | located in, IDA PMID:21118984; IEA
- SGT: located in, HDA PMID:14506206; HDA PMID:17644812; HDA PMID:22923678
- SHD: located in, HDA PMID:17644812
- SHM1: located in, HDA PMID:28887381
- SHM3: located in, HDA PMID:28887381
- SHM4 (serine hydroxymethyltransferase 4): located in, HDA PMID:17644812
- SHS1: located in, HDA PMID:28887381
- SHV3: located in, IDA PMID:12805588; HDA PMID:17644812; IDA PMID:18718934; HDA PMID:22923678; 1 more
- SIAR1: is active in, IBA | located in, IDA PMID:22312005
- SIC: is active in, IBA | located in, IDA PMID:26888284
- SIK1: located in, IDA PMID:26685188; IEA
- SIR: located in, HDA PMID:28887381
- SKS1: is active in, IBA | located in, IDA PMID:12805588; HDA PMID:16618929; HDA PMID:17644812; HDA PMID:22923678; 1 more
- SKS2: is active in, IBA | located in, HDA PMID:14517339; HDA PMID:17644812; IEA; ISM
- SKU5: is active in, IBA | located in, IDA PMID:12119380; IDA PMID:12805588; HDA PMID:14506206; HDA PMID:15060130; 4 more
- SLAH1: located in, IDA PMID:18305482; IEA
- SLAH2: located in, IDA PMID:18305482; IEA; ISM
- SLAH3: located in, HDA PMID:14506206; IDA PMID:18305482; IEA; ISM
- SLP2: located in, HDA PMID:28887381
- SNAP33: is active in, IBA | located in, TAS PMID:11115874; IDA PMID:11591731; IDA PMID:22215637
- SNC4: located in, EXP PMID:20508139; IEA; ISM
- SNF7.1: located in, HDA PMID:28887381
- SNRK2.1: located in, HDA PMID:28887381
- SNX1: located in, HDA PMID:28887381
- SOB5: located in, IDA PMID:16709198; IEA
- SOBER1: located in, IDA PMID:22215637
- SOBIR1: located in, HDA PMID:17644812; IEA; ISM
- SOS1: is active in, IBA | located in, IDA PMID:10823923; IDA PMID:11884687; HDA PMID:14506206; IEA; 1 more
- SOS5: is active in, IBA | located in, HDA PMID:14517339; HDA PMID:17644812; IEA
- SOUL-1: located in, HDA PMID:15060130; HDA PMID:17644812; HDA PMID:22923678
- SPDS2: located in, HDA PMID:17644812
- SPS1F: located in, HDA PMID:17644812
- SQD1: located in, HDA PMID:28887381
- SQD2: located in, HDA PMID:28887381
- SQS1: located in, HDA PMID:17644812; HDA PMID:28887381
- SRC2: located in, HDA PMID:22923678; IEA
- SRF1: is active in, IBA | located in, HDA PMID:17644812; IEA
- SRF3: is active in, IDA PMID:35915109; IBA | located in, HDA PMID:17644812; IEA
- SRF7: is active in, IBA | located in, HDA PMID:14506206; HDA PMID:22923678; IEA; ISM
- SRF8 (STRUBBELIG-receptor family 8): is active in, IBA | located in, HDA PMID:14506206; IEA
- SS2: located in, HDA PMID:17644812
- SSP (kinase with tetratricopeptide repeat domain-containing protein): is active in, IBA | located in, EXP PMID:19286558; IEA
- SSR16: located in, HDA PMID:28887381
- STI: located in, HDA PMID:14506206; HDA PMID:17644812
- STL2P: located in, HDA PMID:14506206; HDA PMID:17644812
- STM: located in, IDA PMID:29742441; IEA
- STP1: located in, HDA PMID:14506206; HDA PMID:15060130; HDA PMID:17644812; IDA PMID:22041897; 1 more
- STP12: located in, IDA PMID:29311272
- STP14: located in, IDA PMID:20627950
- STP4: located in, HDA PMID:15060130; HDA PMID:17644812; IDA PMID:22041897; IEA
- STP7: located in, HDA PMID:15060130; IDA PMID:29311272; IEA
- SUB: is active in, IBA | located in, IDA PMID:20298225; IDA PMID:25256344; IEA; ISM; 1 more
- SUC1: is active in, IBA | located in, IDA PMID:18359840; NAS PMID:7920705; IEA
- SUC2: is active in, IBA | located in, TAS PMID:11087840; IDA PMID:12954621; IDA PMID:22253225; IEA
- SUC5: is active in, IBA | located in, HDA PMID:14506206; IDA PMID:23031218; IEA
- SUC9 (sucrose-proton symporter 9): is active in, IBA | located in, IDA PMID:17098854; IDA PMID:18359840; IEA
- SUE4: located in, IDA PMID:36226797
- SULTR1;2: is active in, IBA | located in, IDA PMID:15718229; IEA
- SULTR3;4: is active in, IBA | located in, IDA PMID:31610248
- SUT4: is active in, IBA | located in, IDA PMID:10948254; IEA; ISM
- SVL1: located in, IDA PMID:12805588; HDA PMID:14506206; HDA PMID:16618929; HDA PMID:17644812; 2 more
- SVL2: located in, HDA PMID:14517339; IDA PMID:16602701; HDA PMID:22923678; IEA
- SWEET1: located in, IDA PMID:21107422; IDA PMID:24027245; IEA
- SWEET10: located in, ISS; IEA; ISS PMID:21107422
- SWEET11: located in, IDA PMID:22157085; IDA PMID:24027245; EXP PMID:25794936; IEA; 1 more
- SWEET12: located in, IDA PMID:22157085; IEA; ISS PMID:21107422
- SWEET13: located in, IDA PMID:27782132; IEA; ISS PMID:21107422
- SWEET14: located in, IDA PMID:27782132; IEA; ISS PMID:21107422
- SWEET16: located in, ISS PMID:21107422
- SWEET2: located in, ISS; IEA; ISS PMID:21107422
- SWEET3: located in, ISS; IEA; ISS PMID:21107422
- SWEET4: located in, IDA PMID:24027245; IEA; ISS PMID:21107422
- SWEET6: located in, ISS; IEA; ISS PMID:21107422
- SWEET7: located in, ISS; IEA; ISS PMID:21107422
- SWEET8: located in, IDA PMID:18434608; IDA PMID:24027245; IEA; ISS PMID:21107422
- SWEET9: located in, IDA PMID:24670640; IEA; ISS PMID:21107422
- SYP111: is active in, IBA | located in, HDA PMID:17644812
- SYP121: is active in, IBA | located in, TAS PMID:11115874; TAS PMID:11591731; IDA PMID:14586469; HDA PMID:15060130; 8 more
- SYP122: is active in, IBA | located in, HDA PMID:14506206; IDA PMID:15342780; HDA PMID:17644812; IDA PMID:22215637; 1 more
- SYP124: is active in, IBA | located in, IDA PMID:20718953
- SYP131: is active in, IBA | located in, HDA PMID:17644812; IEA
- SYP132: is active in, IBA | located in, HDA PMID:14506206; HDA PMID:17644812; IDA PMID:21707889; HDA PMID:22923678; 5 more
- SYP71: located in, HDA PMID:15060130; HDA PMID:16618929; HDA PMID:17644812; IDA PMID:18827404; 3 more
- SYP72: located in, IDA PMID:35013278; IEA
- SYTA: located in, HDA PMID:17644812; IDA PMID:19088329; IDA PMID:19088330; IDA PMID:20498364; 3 more
- TAAC: located in, HDA PMID:28887381
- TBL3: located in, IDA PMID:21124849
- TCTP: located in, HDA PMID:17644812
- TET2: is active in, IBA | located in, IDA PMID:35310653
- TET3: is active in, IBA | located in, HDA PMID:15060130; IDA PMID:35310653; IEA
- TET7: is active in, IBA | located in, IDA PMID:35310653
- TET8: is active in, IBA | located in, HDA PMID:15060130; HDA PMID:16618929; HDA PMID:22923678; IDA PMID:35310653; 1 more
- TET9: is active in, IBA | located in, IDA PMID:35310653
- TFL1: located in, IDA PMID:18003908
- TH9: located in, HDA PMID:14506206; HDA PMID:17644812; IDA PMID:20133584; IEA
- THE1: is active in, IBA | located in, HDA PMID:14506206; IDA PMID:17540573; HDA PMID:17644812; IDA PMID:28646554; 1 more
- THI1: located in, EXP PMID:26662273; IEA
- Tic22-IV: located in, HDA PMID:28887381
- Tic32-IVa: located in, HDA PMID:22923678
- TIL: located in, IDA PMID:19302169; EXP PMID:23837879; EXP PMID:24028869; EXP PMID:25957952; 1 more
- TIP2: located in, HDA PMID:15060130
- TLP1: located in, IDA PMID:25168737
- TLP10: located in, IDA PMID:22751378; IDA PMID:25168737
- TLP11: located in, IDA PMID:25168737
- TLP2: located in, IDA PMID:22751378; IDA PMID:25168737
- TLP3: located in, IDA PMID:22751378; IEA
- TLP7: located in, IDA PMID:22751378; IDA PMID:25168737
- TLP9: located in, IDA PMID:25168737
- TMK1: is active in, IDA PMID:41043433; IBA | located in, HDA PMID:17644812; EXP PMID:23613767; EXP PMID:24578577; IEA
- TMKL1: is active in, IBA | located in, HDA PMID:16618929; ISM
- TMM: is active in, IBA | located in, NAS PMID:12040198; EXP PMID:22241782; IEA
- TMT2: located in, HDA PMID:28887381
- TOC34 (translocon at the outer envelope membrane of chloroplasts 34): located in, HDA PMID:28887381
- TOM5: located in, HDA PMID:28887381
- TPC1 (two-pore channel 1): located in, TAS PMID:11577183
